Organism: Xenopus tropicalis
Source: Alliance of Genome Resources disease annotations
Evidence codes: IEA electronic annotation

Associated genes (4):
- crb1 (crumbs 1, cell polarity complex component): implicated via orthology, IEA based on CRB1 (Hsa)
- gnat2 (guanine nucleotide binding protein (G protein), alpha transducing activity polypeptide 2): implicated via orthology, IEA based on gnat2 (Dre)
- pde6c (phosphodiesterase 6C): implicated via orthology, IEA based on PDE6C (Hsa)
- rims2 (regulating synaptic membrane exocytosis 2): implicated via orthology, IEA based on RIMS2 (Hsa)

Further genes annotated to more specific terms (21):
- unc119 (unc-119 lipid binding chaperone)
- cacna1f (calcium channel, voltage-dependent, L type, alpha 1F subunit)
- adam9 (ADAM metallopeptidase domain 9)
- rpgrip1 (RPGR interacting protein 1)
- abca4 (ATP binding cassette subfamily A member 4)
- prom1 (prominin 1)
- crx
- sema4a (sema domain, immunoglobulin domain (Ig), transmembrane domain (TM) and short cytoplasmic domain, (semaphorin) 4A)
- cdhr1 (cadherin related family member 1)
- rlbp1 (retinaldehyde binding protein 1)
- rab28 (RAB28, member RAS oncogene family)
- ttll5 (tubulin tyrosine ligase like 5)
- tlcd3b (TLC domain containing 3B)
- pitpnm3 (PITPNM family member 3)
- gucy2d (guanylate cyclase 2D, membrane (retina-specific))
- LOC108648138 (DNA damage-regulated autophagy modulator protein 1)
- rax2 (retina and anterior neural fold homeobox 2)
- rpgr (retinitis pigmentosa GTPase regulator)
- cnnm4 (cyclin and CBS domain divalent metal cation transport mediator 4)
- cfap418 (cilia and flagella associated protein 418)
- poc1b (POC1 centriolar protein B)

Disease: cone-rod dystrophy
A retinal degeneration that characterized by progressive deterioration of the cone and rod photoreceptor cells.
Identifier: DOID:0050572
Synonyms: cone-rod degeneration; cone rod degenerations; cone-rod dystrophies; cone-rod retinal dystrophies; cone rod retinal dystrophy; CORD
Parent terms: is a monogenic disease; is a fundus dystrophy; is a Hereditary Eye Diseases
Child terms with annotated genes: cone-rod dystrophy 21 (1); cone-rod dystrophy 22 (1); cone-rod dystrophy 24 (1); cone-rod dystrophy 2 (1); X-linked cone-rod dystrophy 3 (1); X-linked cone-rod dystrophy 1 (1); cone-rod dystrophy 5 (1); cone-rod dystrophy 6 (1); cone-rod dystrophy 3 (1); Newfoundland cone-rod dystrophy (1); cone-rod dystrophy 13 (1); cone-rod dystrophy 10 (1); cone-rod dystrophy 11 (1); cone-rod dystrophy 12 (1); cone-rod dystrophy 9 (1); cone-rod dystrophy 15 (1); cone-rod dystrophy 16 (1); cone-rod dystrophy 18 (1); cone-rod dystrophy 19 (1); cone-rod dystrophy 20 (1); Jalili syndrome (1)
